Disease: alcohol-associated liver disease
Species: Danio rerio
Database: Alliance of Genome Resources disease annotations
Description: A liver disease resulting from excessive alcohol intake.
Identifier: DOID:0070658
Synonyms: alcoholic liver disease; alcoholic liver diseases; alcohol-related liver disease
Parent terms: is a liver disease; is a Alcohol-Related Disorders
Child terms with annotated genes: metabolic dysfunction and alcohol associated liver disease (51); alcoholic hepatitis (85); alcoholic liver cirrhosis (45)
Evidence codes: IEA electronic annotation

Associated genes (61):
- gstm.1 (glutathione S-transferase mu, tandem duplicate 1): implicated via orthology, IEA based on GSTM1 (Hsa)
- pcna (proliferating cell nuclear antigen): marker via orthology, IEA based on Pcna (Rno)
- tnfa (tumor necrosis factor a (TNF superfamily, member 2)): marker via orthology, IEA based on Tnf (Rno)
- nedd8 (NEDD8 ubiquitin like modifier): marker via orthology, IEA based on NEDD8 (Hsa)
- vegfab (vascular endothelial growth factor Ab): marker via orthology, IEA based on VEGFA (Hsa)
- gdnfb (glial cell derived neurotrophic factor b): marker via orthology, IEA based on GDNF (Hsa)
- keap1b (kelch like ECH associated protein 1b): marker via orthology, IEA based on KEAP1 (Hsa)
- hif1ab (hypoxia inducible factor 1 subunit alpha b): marker via orthology, IEA based on Hif1a (Rno)
- nfe2l2a (nfe2 like bZIP transcription factor 2a): implicated via orthology, IEA based on NFE2L2 (Hsa)
- adipor2 (adiponectin receptor 2): marker via orthology, IEA based on Adipor2 (Rno)
- cyp3c1 (cytochrome P450, family 3, subfamily c, polypeptide 1): implicated via orthology, IEA based on CYP3A4 (Hsa)
- ace (angiotensin I converting enzyme (peptidyl-dipeptidase A) 1): implicated via orthology, IEA based on ACE (Hsa) | marker via orthology, IEA based on ACE (Hsa)
- cahz (carbonic anhydrase): marker via orthology, IEA based on Ca3 (Rno)
- cldn1 (claudin 1): marker via orthology, IEA based on Cldn1 (Rno)
- angpt2a (angiopoietin 2a): marker via orthology, IEA based on ANGPT2 (Hsa)
- cps1 (carbamoyl-phosphate synthase 1, mitochondrial): marker via orthology, IEA based on Cps1 (Rno)
- myca (MYC proto-oncogene, bHLH transcription factor a): marker via orthology, IEA based on MYC (Hsa)
- lpla (lipoprotein lipase a): marker via orthology, IEA based on Lpl (Rno)
- sqstm1 (sequestosome 1): marker via orthology, IEA based on SQSTM1 (Hsa)
- igf2b (insulin like growth factor 2b): marker via orthology, IEA based on Igf2 (Rno)
- il1b (interleukin 1, beta): marker via orthology, IEA based on Il1b (Rno)
- cd28 (CD28 molecule): implicated via orthology, IEA based on CTLA4 (Hsa)
- psmd14 (proteasome 26S subunit, non-ATPase 14): marker via orthology, IEA based on Psmd14 (Rno)
- nfe2l2b (nfe2 like bZIP transcription factor 2b): implicated via orthology, IEA based on NFE2L2 (Hsa)
- eif2s1b (eukaryotic translation initiation factor 2 subunit alpha b): implicated via orthology, IEA based on Eif2s1 (Rno)
- aldh2.2 (aldehyde dehydrogenase 2 family member, tandem duplicate 2): implicated via orthology, IEA based on ALDH2 (Hsa)
- mif (macrophage migration inhibitory factor): marker via orthology, IEA based on Mif (Rno)
- ly97.3 (lymphocyte antigen 97, tandem duplicate 3): marker via orthology, IEA based on Cd59b (Rno)
- cat (catalase): marker via orthology, IEA based on Cat (Rno)
- vegfaa (vascular endothelial growth factor Aa): marker via orthology, IEA based on VEGFA (Hsa)
- fas (Fas cell surface death receptor): marker via orthology, IEA based on FAS (Hsa)
- eif2s1a (eukaryotic translation initiation factor 2B subunit alpha a): implicated via orthology, IEA based on Eif2s1 (Rno)
- gstm.2 (glutathione S-transferase mu tandem duplicate 2): implicated via orthology, IEA based on GSTM1 (Hsa)
- bhmt (betaine--homocysteine S-methyltransferase): marker via orthology, IEA based on Bhmt (Rno)
- igf2a (insulin like growth factor 2a): marker via orthology, IEA based on Igf2 (Rno)
- cd59a (CD59 molecule (CD59 blood group) a): marker via orthology, IEA based on Cd59b (Rno)
- il6 (interleukin 6 (interferon, beta 2)): marker via orthology, IEA based on Il6 (Rno)
- mycb (MYC proto-oncogene, bHLH transcription factor b): marker via orthology, IEA based on MYC (Hsa)
- hamp (hepcidin antimicrobial peptide): marker via orthology, IEA based on Hamp (Rno)
- cyp3a65 (cytochrome P450, family 3, subfamily A, polypeptide 65): implicated via orthology, IEA based on CYP3A4 (Hsa)
- sod1 (superoxide dismutase 1, soluble): implicated via orthology, IEA based on SOD1 (Hsa)
- ly97.2 (lymphocyte antigen 97, tandem duplicate 2): marker via orthology, IEA based on Cd59b (Rno)
- cav1 (caveolin 1): marker via orthology, IEA based on Cav1 (Rno)
- mhc1uba (major histocompatibility complex class I UBA): marker via orthology, IEA based on Hfe (Rno)
- keap1a (kelch like ECH associated protein 1a): marker via orthology, IEA based on KEAP1 (Hsa)
- cxcl8b.3 (C-X-C motif chemokine ligand 8b, tandem duplicate 3): marker via orthology, IEA based on Cxcl6 (Rno)
- mtor (mechanistic target of rapamycin kinase): marker via orthology, IEA based on MTOR (Hsa)
- cebpa (CCAAT enhancer binding protein alpha): marker via orthology, IEA based on Cebpa (Rno)
- slc39a13 (solute carrier family 39 member 13): marker via orthology, IEA based on Slc39a13 (Rno)
- angpt2b (angiopoietin 2b): marker via orthology, IEA based on ANGPT2 (Hsa)
- hif1aa (hypoxia inducible factor 1 subunit alpha a): marker via orthology, IEA based on Hif1a (Rno)
- gstt1b (glutathione S-transferase theta 1b): implicated via orthology, IEA based on GSTT1 (Hsa)
- cyp2y3 (cytochrome P450, family 2, subfamily Y, polypeptide 3): marker via orthology, IEA based on CYP2E1 (Hsa)
- gdnfa (glial cell derived neurotrophic factor a): marker via orthology, IEA based on GDNF (Hsa)
- nedd8l (NEDD8 ubiquitin like modifier, like): marker via orthology, IEA based on NEDD8 (Hsa)
- si:zfos-411a11.2 (si:zfos-411a11.2): marker via orthology, IEA based on CYP2E1 (Hsa)
- uchl5 (ubiquitin carboxyl-terminal hydrolase L5): marker via orthology, IEA based on Uchl5 (Rno)
- aldh2.1 (aldehyde dehydrogenase 2 family member, tandem duplicate 1): implicated via orthology, IEA based on ALDH2 (Hsa)
- mmp9 (matrix metallopeptidase 9): marker via orthology, IEA based on Mmp9 (Rno)
- c6.1 (complement component 6, duplicate 1): implicated via orthology, IEA based on C6 (Rno)
- gstt1a (glutathione S-transferase theta 1a): implicated via orthology, IEA based on GSTT1 (Hsa)

Further genes annotated to more specific terms (148):
- crp5 (c-reactive protein, pentraxin-related 5)
- crp6 (C-reactive protein 6)
- ctsbb (cathepsin Bb)
- cpt1aa (carnitine palmitoyltransferase 1Aa (liver))
- si:dkey-121n8.5 (si:dkey-121n8.5)
- stat1a (signal transducer and activator of transcription 1a)
- ccl35.1 (chemokine (C-C motif) ligand 35, duplicate 1)
- mir122 (microRNA 122)
- slc10a1 (solute carrier family 10 member 1)
- si:ch73-168d20.1 (si:ch73-168d20.1)
- foxo1a (forkhead box O1 a)
- nqo1 (NAD(P)H dehydrogenase, quinone 1)
- apcs (amyloid P component, serum)
- si:dkey-26m3.3 (si:dkey-26m3.3)
- sele (selectin E)
- nr1d1 (nuclear receptor subfamily 1, group d, member 1)
- ctsba (cathepsin Ba)
- appb (amyloid beta precursor protein b)
- cnp (2',3'-cyclic nucleotide 3' phosphodiesterase)
- si:ch73-236c18.2 (si:ch73-236c18.2)
- serpine1 (serpin peptidase inhibitor, clade E (nexin, plasminogen activator inhibitor type 1), member 1)
- ldlrb (low density lipoprotein receptor b)
- mthfr (methylenetetrahydrofolate reductase (NAD(P)H))
- si:dkey-165o8.1 (si:dkey-165o8.1)
- tlr4ba (toll-like receptor 4b, duplicate a)
- ccl38.1 (chemokine (C-C motif) ligand 38, duplicate 1)
- jak2b (Janus kinase 2b)
- si:ch211-196h16.5 (si:ch211-196h16.5)
- crp4 (C-reactive protein 4)
- ddr2b (discoidin domain receptor tyrosine kinase 2b)
- si:dkey-29j8.1 (si:dkey-29j8.1)
- col1a1a (collagen, type I, alpha 1a)
- tjp1b (tight junction protein 1b)
- nlrp3l2 (NLR family pyrin domain containing 3-like 2)
- foxo1b (forkhead box O1 b)
- fabp2 (fatty acid binding protein 2, intestinal)
- si:ch211-196h24.1 (si:ch211-196h24.1)
- si:ch211-278p9.2 (si:ch211-278p9.2)
- ren (renin)
- hmgcra (3-hydroxy-3-methylglutaryl-CoA reductase a)
- nfkbiab (nuclear factor of kappa light polypeptide gene enhancer in B-cells inhibitor, alpha b)
- oclna (occludin a)
- nlrc7 (NLR family CARD domain containing 7)
- si:ch211-197e7.1 (si:ch211-197e7.1)
- crp7 (C-reactive protein 7)
- serpinf1 (serpin peptidase inhibitor, clade F (alpha-2 antiplasmin, pigment epithelium derived factor), member 1)
- srebf2 (sterol regulatory element binding transcription factor 2)
- tg (thyroglobulin)
- smad3b (SMAD family member 3b)
- pparaa (peroxisome proliferator-activated receptor alpha a)
- si:ch211-226o13.1 (si:ch211-226o13.1)
- ccl38.6 (chemokine (C-C motif) ligand 38, duplicate 6)
- si:dkey-230i18.2 (si:dkey-230i18.2)
- si:dkey-165e24.1 (si:dkey-165e24.1)
- c3a.4 (complement C3a, tandem duplicate 4)
- si:ch211-181d7.2 (si:ch211-181d7.2)
- c3a.6 (complement C3a, tandem duplicate 6)
- nlrc11 (NLR family, CARD domain containing 11)
- si:ch73-24k9.2 (si:ch73-24k9.2)
- tjp1a (tight junction protein 1a)
- si:ch211-187g4.1 (si:ch211-187g4.1)
- si:ch211-232d10.1 (si:ch211-232d10.1)
- fkbp5 (FKBP prolyl isomerase 5)
- si:dkey-82i20.1 (si:dkey-82i20.1)
- gabrg2 (gamma-aminobutyric acid type A receptor subunit gamma2)
- adipoqb (adiponectin, C1Q and collagen domain containing, b)
- nr0b2b (nuclear receptor subfamily 0, group B, member 2b)
- si:ch211-207e19.2 (si:ch211-207e19.2)
- tlr2 (toll-like receptor 2)
- si:dkey-23k10.2 (si:dkey-23k10.2)
- c3a.2 (complement C3a, tandem duplicate 2)
- si:dkeyp-77c4.1 (si:dkeyp-77c4.1)
- si:ch211-15j1.1 (si:ch211-15j1.1)
- lrp1aa (low density lipoprotein receptor-related protein 1Aa)
- c3a.3 (complement C3a, tandem duplicate 3)
- ar (androgen receptor)
- appa (amyloid beta precursor protein a)
- rnh1 (ribonuclease/angiogenin inhibitor 1)
- srebf1 (sterol regulatory element binding transcription factor 1)
- ccl35.2 (chemokine (C-C motif) ligand 35, duplicate 2)
- si:ch211-213a13.5 (si:ch211-213a13.5)
- si:dkey-71l4.4 (si:dkey-71l4.4)
- pparab (peroxisome proliferator-activated receptor alpha b)
- lrp1ab (low density lipoprotein receptor-related protein 1Ab)
- akt1 (AKT serine/threonine kinase 1)
- si:dkey-178j11.5 (si:dkey-178j11.5)
- oclnb (occludin b)
- nlrp12l (NLR family pyrin domain containing 12-like)
- si:dkey-11n14.1 (si:dkey-11n14.1)
- adipoqa (adiponectin, C1Q and collagen domain containing, a)
- arrb2a (arrestin, beta 2a)
- mmp13b (matrix metallopeptidase 13b)
- si:ch211-181d7.1 (si:ch211-181d7.1)
- lepa (leptin a)
- si:dkeyp-15a6.2 (si:dkeyp-15a6.2)
- jak2a (Janus kinase 2a)
- si:dkey-222h21.3 (si:dkey-222h21.3)
- nr1h4 (nuclear receptor subfamily 1, group H, member 4)
- ddr1 (discoidin domain receptor tyrosine kinase 1)
- plaub (plasminogen activator, urokinase b)
- sod2 (superoxide dismutase 2, mitochondrial)
- ahr1a (aryl hydrocarbon receptor 1a)
- pemt (phosphatidylethanolamine N-methyltransferase)
- ahr1b (aryl hydrocarbon receptor 1b)
- plaua (plasminogen activator, urokinase a)
- si:dkey-121n8.7 (si:dkey-121n8.7)
- crp3 (C-reactive protein 3)
- c3b.2 (complement C3b, tandem duplicate 2)
- icam3 (intercellular adhesion molecule 3)
- nlrp3 (NLR family pyrin domain containing 3)
- tnfb (tumor necrosis factor b (TNF superfamily, member 2))
- si:dkeyp-100h4.1 (si:dkeyp-100h4.1)
- si:ch211-149a19.3 (si:ch211-149a19.3)
- si:ch73-50f9.4 (si:ch73-50f9.4)
- vwf (von Willebrand factor)
- si:ch211-133h13.1 (si:ch211-133h13.1)
- agt (angiotensinogen)
- si:dkey-71l4.3 (si:dkey-71l4.3)
- si:ch73-236c18.5 (si:ch73-236c18.5)
- si:ch211-76m11.3 (si:ch211-76m11.3)
- nlrc9 (NLR family CARD domain containing 9)
- abcb11b (ATP binding cassette subfamily B member 11b)
- c3a.1 (complement C3a, tandem duplicate 1)
- col1a1b (collagen, type I, alpha 1b)
- si:ch73-236c18.7 (si:ch73-236c18.7)
- adra2a (adrenoceptor alpha 2A)
- ldlra (low density lipoprotein receptor a)
- scarb1 (scavenger receptor class B, member 1)
- acta2 (actin alpha 2, smooth muscle)
- ppargc1a (peroxisome proliferator-activated receptor gamma, coactivator 1 alpha)
- si:ch73-286h23.3 (si:ch73-286h23.3)
- ppargc1b (peroxisome proliferator-activated receptor gamma, coactivator 1 beta)
- tlr9 (toll-like receptor 9)
- si:dkey-222h21.8 (si:dkey-222h21.8)
- rela (RELA proto-oncogene, NF-kB subunit a)
- nlrc8 (NLR family CARD domain containing 8)
- si:ch211-114l13.1 (si:ch211-114l13.1)
- birc2 (baculoviral IAP repeat containing 2)
- hmgcrb (3-hydroxy-3-methylglutaryl-CoA reductase b)
- si:dkey-257e4.2 (si:dkey-257e4.2)
- arrb2b (arrestin, beta 2b)
- smad3a (SMAD family member 3a)
- lepb (leptin b)
- c3b.1 (complement C3b, tandem duplicate 1)
- si:dkey-222h21.5 (si:dkey-222h21.5)
- si:dkey-7i4.1 (si:dkey-7i4.1)
- si:dkey-222h21.4 (si:dkey-222h21.4)
- tgfb1a (transforming growth factor, beta 1a)
